Organism: Homo sapiens
Source: DISEASES (Jensen lab), knowledge channel; confidence from 1 to 5

Genes annotated directly (3):
- APOE (apolipoprotein E): confidence 4, AmyCo
- CLU (clusterin): confidence 4, AmyCo
- LTF (lactotransferrin): confidence 4, AmyCo

Term: gelatinous drop-like corneal dystrophy
An epithelial and subepithelial dystrophy that is characterized by severe corneal amyloidosis leading to blindness and that has material basis in homozygous or compound heterozygous mutation in the TACSTD2 gene which encodes the monoclonal antibody-defined, tumor-associated antigen GA733-1, on chromosome 1p32.
Identifier: DOID:0060449
Synonyms: amyloid corneal dystrophy, Japanese type; CDGDL; Corneal amyloidosis; GDCD; GDLD; GELATINOUS DROPLIKE CORNEAL DYSTROPHY
Parent terms: is a autosomal recessive disease; is a epithelial and subepithelial dystrophy; is a lattice corneal dystrophy
